microRNA set: hemoglobin complex (GO:0005833)
Species: Homo sapiens
Database: miEAA, GO Annotations indirect mature

microRNAs (15):
hsa-miR-218-5p hsa-miR-24-3p hsa-miR-335-5p hsa-miR-378a-3p hsa-miR-484 hsa-miR-5003-3p hsa-miR-544a hsa-miR-6071 hsa-miR-6738-3p hsa-miR-6828-3p hsa-miR-6847-3p hsa-miR-744-5p hsa-miR-767-3p hsa-miR-92a-3p hsa-miR-98-5p
